Organism: Escherichia coli K-12 MG1655
Source: iModulonDB, dataset precise1k
Method: independent component analysis of an RNA expression compendium
Expression variance explained: 0.18%

Member genes:
- ytiC (b4720): protein YtiC
- ytiD (b4721): protein YtiD

iModulon: ytiC iModulon
Function: Unknown
Category: Uncharacterized
